Organism: Danio rerio
Source: ZFIN single-gene phenotypes, by affected structure or process
Aspect: biological process

Genes whose perturbation gives this phenotype (1):
- prnpb (prion protein b): (disrupted) WT + MO1-prnpb ZDB-PUB-090318-9

Phenotype: adherens junction maintenance
The maintenance of an adherens junction. An adherens junction is a cell-cell junction composed of the epithelial cadherin-catenin complex at which the cytoplasmic face of the plasma membrane is attached to actin filaments.
Identifier: GO:0034334
Parent terms: is a adherens junction organization; is a cell-cell junction maintenance
